# NCOA2 (nuclear receptor coactivator 2)

Organism: Homo sapiens
Source: TransmiR v3, ChIP-seq

Level 1: binding at a predicted promoter (16):
- hsa-mir-10396b
- hsa-mir-10401
- hsa-mir-12119
- hsa-mir-12136
- hsa-mir-144
- hsa-mir-26b
- hsa-mir-3648-1
- hsa-mir-451a
- hsa-mir-4732
- hsa-mir-6724-1
- hsa-mir-6724-2
- hsa-mir-6724-3
- hsa-mir-6724-4
- hsa-mir-6736
- hsa-mir-6847
- hsa-mir-8089

Level 2: binding at a promoter supported by high-throughput data (23):
- hsa-mir-1278
- hsa-mir-186
- hsa-mir-1909
- hsa-mir-3192
- hsa-mir-320b-2
- hsa-mir-3679
- hsa-mir-3691
- hsa-mir-3942
- hsa-mir-4263
- hsa-mir-4485
- hsa-mir-4727
- hsa-mir-4786
- hsa-mir-5089
- hsa-mir-548o-2
- hsa-mir-616
- hsa-mir-648
- hsa-mir-6726
- hsa-mir-6749
- hsa-mir-6750
- hsa-mir-6800
- hsa-mir-6825
- hsa-mir-7974
- hsa-mir-7976
